Organism: Homo sapiens
Source: Enrichr library Enrichr Users Contributed Lists 2020
Set type: gene lists contributed by users
Resource: https://maayanlab.cloud/Enrichr

Genes (192):
E2F4, EIF4EBP1, TFAP2D, FOXA1, IRF7, APEX1, KLF11, MXI1, FOXI1, XBP1, TBP, CREB1, ELF3, NFKB1, CRX, NFE2, SREBF2, KLF4, IKZF1, RELB, UBTF, ETV4, E2F1, ZNF281, VDR,
GABPA, POU2F1, MYOD1, YY1, ATF4, GLI2, MAX, ZFHX3, CEBPB, RORB, PAX6, GATA1, TCF3, BCL6, STAT3, PBX1, PLAU, SREBF1, NFIC, SNAI1, MYB, JUND, CRTC3, FOXA3, FOXF2,
THRB, NR1I2, NME2, SP1, TP53, SRY, ZBTB16, THRA, HIF1A, PURA, TFAP2C, SAMD9L, CREM, FOXJ1, KLF5, ATF2, MAPK14, NR5A1, NR3C1, RELA, HOXA5, HNF1B, SMARCA2, RBPJ, SPIB,
RUNX2, FOXA2, PITX1, SND1, HNRNPK, JUN, NCOA1, NFIA, STAT1, TBX5, POU2F2, ELK1, RXRA, NR1H2, MTF1, FOXC1, CBFB, NR1H3, CPEB1, GTF2I, LEF1, NME1-NME2, ZNF148, MIR133B, MZF1,
HIVEP1, PGR, ZNF354C, HINFP, TEAD1, PCBP1, SMAD3, GATA6, REPIN1, IRF9, KLF13, MEF2A, GFI1, POU1F1, AHR, PITX2, TEAD2, HNF4A, ZBTB7A, FOXF1, SOX10, CBX5, PPARG, PRDM1, NME2P1,
HLF, IRF2, SP4, FOS, WT1, CRTC1, TP63, E2F6, HNF1A, NRF1, CACYBP, SMAD4, NR2F1, LTF, ATF1, USF1, NFYA, NR5A2, MIB2, TEAD4, SNAI2, MIR210, HMGA1, SP3, NFE2L2,
MYOG, REL, FOXD1, PPARA, FEV, EGR1, FOXL1, NFATC2, STAT5B, TFAP2A, ETS1, PDX1, SRF, TCF4, NFATC3, USF2, ESR2, MYCN, ARNT, NR4A2, GATA2, NKX2-8, CEBPE, IRF8, POU3F1,
RARA, ELK4, ESR1, SPI1, JDP2, FOXO3, ETS2, NR2C2, MAFB, GATA3, RUNX1, NFE2L1, NKX3-1, FOXM1, BRCA1, HOXD9, CEBPD

Set: dehghan2
